Organism: Xenopus laevis
Source: Alliance of Genome Resources disease annotations
Evidence codes: IEA electronic annotation

Associated genes (2):
- trpv3.L (transient receptor potential cation channel, subfamily V, member 3 L homeolog): implicated via orthology, IEA based on TRPV3 (Hsa)
- trpv3.S (transient receptor potential cation channel, subfamily V, member 3 S homeolog): implicated via orthology, IEA based on TRPV3 (Hsa)

Disease: focal nonepidermolytic palmoplantar keratoderma 2
A focal nonepidermolytic palmoplantar keratoderma that has material basis in heterozygous mutation in the TRPV3 gene on chromosome 17p13.2.
Identifier: DOID:0111711
Synonyms: FNEPPK2
Parent terms: is a autosomal dominant disease; is a focal nonepidermolytic palmoplantar keratoderma
